Organism: Homo sapiens
Source: LncTarD

Negatively regulated targets (1):
- CLU (clusterin): Pancreatic ductal adenocarcinoma, cell proliferation(+);cell migration(+);epithelial to mesenchymal transition(+); PMID 30237397

Regulator (lncRNA or gene): NONHSAT105177
